Relations of Homo sapiens ACSF3 in curated interaction databases, through Pathway Commons

ACSF3 interacts with ABHD10 (BioGRID) [PMID 33961781]; ACAA2 (BioGRID) [PMID 33961781]; ACSM5 (BioGRID) [PMID 33961781]; AK4 (BioGRID) [PMID 33961781]; AMACR (BioGRID) [PMID 33961781]; AUP1 (BioGRID) [PMID 21857022]; CDC34 (BioGRID) [PMID 29564676]; CLPP (BioGRID) [PMID 32628020]; DNAJA2 (BioGRID) [PMID 33961781]; ETFBKMT (BioGRID) [PMID 33961781]; FAHD1 (BioGRID) [PMID 33961781]; FAM174A (BioGRID) [PMID 33961781]; FBXL18 (BioGRID) [PMID 24035498]; GLP1R (BioGRID) [PMID 23864651]; HAUS2 (IntAct/BioGRID) [PMID 26496610]; HNRNPL (BioGRID) [PMID 28611215]; HSCB (IntAct/BioGRID) [PMID 28380382]; HSPD1 (IntAct/BioGRID) [PMID 28514442, 29568061, 33961781]; IMPDH1 (IntAct/BioGRID) [PMID 28514442, 33961781]; KCTD14 (IntAct/BioGRID) [PMID 26186194, 28514442, 33961781]; KRT40 (IntAct/BioGRID) [PMID 32296183]; LONP1 (BioGRID) [PMID 33961781]; MALSU1 (BioGRID) [PMID 33961781]; MATN4 (IntAct/BioGRID) [PMID 32296183]; MOV10 (BioGRID) [PMID 22658674].
ACSF3 interacts with MRM2 (BioGRID) [PMID 33961781]; MRPS2 (BioGRID) [PMID 33961781]; MRPS24 (BioGRID) [PMID 33961781]; MRPS7 (BioGRID) [PMID 33961781]; MTPN (BioGRID) [PMID 33961781]; MYL10 (BioGRID) [PMID 33961781]; NDUFS7 (IntAct/BioGRID) [PMID 28514442, 33961781]; NIPSNAP3A (BioGRID) [PMID 33961781]; OXLD1 (IntAct/BioGRID) [PMID 26186194, 28514442, 33961781]; PDGFRA (BioGRID) [PMID 33961781]; PDHA1 (BioGRID) [PMID 34079125]; PFDN5 (BioGRID) [PMID 33961781]; PLEKHA4 (BioGRID) [PMID 31091453]; PPP1R13B (IntAct/BioGRID) [PMID 32296183]; PRKN (BioGRID) [PMID 35256949, 35509820]; QRSL1 (BioGRID) [PMID 33961781]; RAB28 (IntAct/BioGRID) [PMID 32296183]; RAMP2 (BioGRID) [PMID 33961781]; RASL10B (BioGRID) [PMID 33961781]; SDHB (IntAct/BioGRID) [PMID 28514442, 33961781]; SIRT4 (IntAct) [PMID 25525879]; SLC25A10 (BioGRID) [PMID 33961781]; SSBP1 (BioGRID) [PMID 32877691]; TMEM184A (IntAct/BioGRID) [PMID 28514442, 33961781]; TMEM70 (IntAct/BioGRID) [PMID 28514442, 33961781].
ACSF3 interacts with TRIM27 (IntAct/BioGRID) [PMID 32296183]; TRIM43 (BioGRID) [PMID 33961781]; TRIM67 (BioGRID) [PMID 36215168]; TRMT61B (IntAct/BioGRID) [PMID 28514442, 33961781]; TTBK1 (BioGRID) [PMID 33961781]; UQCRFS1 (BioGRID) [PMID 33961781]; YARS2 (BioGRID) [PMID 33961781].